presynaptic SER membrane
Homo sapiens, SynGO expert annotations, shown on human orthologs

Parent terms: under presynaptic SER
Child terms with annotated genes: integral component of presynaptic SER membrane (1)

Genes annotated directly (1):
- NAPEPLD (N-acyl phosphatidylethanolamine phospholipase D): (Intact tissue, Antibody, Electron Microscopy) PMID 18234884

Further genes annotated to more specific terms (1):
ITPR1
